Organism: Mus musculus
Source: Enrichr library Tabula Muris
Set type: marker genes of a cell type
Resource: https://tabula-muris.ds.czbiohub.org/

Genes (66):
- Alox5ap (arachidonate 5-lipoxygenase activating protein)
- Apbb1ip (amyloid beta precursor protein binding family B member 1 interacting protein)
- Apoc2 (apolipoprotein C2)
- Arhgef10l (Rho guanine nucleotide exchange factor 10-like)
- Atp1a3 (ATPase, Na+/K+ transporting, alpha 3 polypeptide)
- C5ar1 (complement component 5a receptor 1)
- Cd244a (CD244 molecule A)
- Cd300a (CD300A molecule)
- Cd300e (CD300E molecule)
- Cd300ld (CD300 molecule like family member d)
- Cd68 (CD68 antigen)
- Clec4e (C-type lectin domain family 4, member e)
- Csf1r (colony stimulating factor 1 receptor)
- Csf2ra (colony stimulating factor 2 receptor, alpha, low-affinity (granulocyte-macrophage))
- Cx3cr1 (C-X3-C motif chemokine receptor 1)
- Cxcr4 (C-X-C motif chemokine receptor 4)
- Cybb (cytochrome b-245, beta polypeptide)
- Cytip (cytohesin 1 interacting protein)
- Dok3 (docking protein 3)
- Emilin2 (elastin microfibril interfacer 2)
- Eno3 (enolase 3, beta muscle)
- Fcer1g (Fc receptor, IgE, high affinity I, gamma polypeptide)
- Fgr (FGR proto-oncogene, Src family tyrosine kinase)
- Fmnl1 (formin-like 1)
- Gpr141 (G protein-coupled receptor 141)
- Gsr (glutathione reductase)
- Hck (Hck proto-oncogene, Src family tyrosine kinase)
- Hcls1 (hematopoietic cell specific Lyn substrate 1)
- Igsf6 (immunoglobulin superfamily, member 6)
- Ikzf1 (IKAROS family zinc finger 1)
- Il10ra (interleukin 10 receptor, alpha)
- Il17ra (interleukin 17 receptor A)
- Irf5 (interferon regulatory factor 5)
- Itga4 (integrin alpha 4)
- Itgal (integrin alpha L)
- Itgam (integrin alpha M)
- Itgb2 (integrin beta 2)
- Lair1 (leukocyte-associated Ig-like receptor 1)
- Lcp2 (lymphocyte cytosolic protein 2)
- Lst1 (leukocyte specific transcript 1)
- Myo1f (myosin IF)
- Myo1g (myosin IG)
- Ncf2 (neutrophil cytosolic factor 2)
- Nfam1 (Nfat activating molecule with ITAM motif 1)
- Pglyrp1 (peptidoglycan recognition protein 1)
- Pilra (paired immunoglobin-like type 2 receptor alpha)
- Pld4 (phospholipase D family member 4)
- Plek (pleckstrin)
- Pou2f2 (POU domain, class 2, transcription factor 2)
- Ptprc (protein tyrosine phosphatase receptor type C)
- Rap1gap2 (RAP1 GTPase activating protein 2)
- Rnase6 (ribonuclease, RNase A family, 6)
- S1pr5 (sphingosine-1-phosphate receptor 5)
- Samsn1 (SAM domain, SH3 domain and nuclear localization signals, 1)
- Sema4d (sema domain, immunoglobulin domain (Ig), transmembrane domain (TM) and short cytoplasmic domain, (semaphorin) 4D)
- Slc11a1 (solute carrier family 11 (proton-coupled divalent metal ion transporters), member 1)
- Slc16a3 (solute carrier family 16 (monocarboxylic acid transporters), member 3)
- Smpdl3b (sphingomyelin phosphodiesterase, acid-like 3B)
- Spn (sialophorin)
- Stap1 (signal transducing adaptor family member 1)
- Stk10 (serine/threonine kinase 10)
- Tgm3 (transglutaminase 3, E polypeptide)
- Tlr7 (toll-like receptor 7)
- Tnfrsf1b (tumor necrosis factor receptor superfamily, member 1b)
- Treml4 (triggering receptor expressed on myeloid cells-like 4)
- Tyrobp (TYRO protein tyrosine kinase binding protein)

Set: Dendritic Cell Lung CL:0000451
